# Golgi to endosome transport

Organism: Candidozyma auris
Source: Gene Ontology annotations
Aspect: biological process
Evidence codes: IEA electronic annotation

The directed movement of substances from the Golgi to early sorting endosomes. Clathrin vesicles transport substances from the trans-Golgi to endosomes.

Genes annotated directly (2):
- B9J08_003473: acts upstream of or within, IEA
- B9J08_001943: acts upstream of or within, IEA

Identifier: GO:0006895
Synonyms: Golgi to endosome vesicle-mediated transport; TGN to endosome transport; trans-Golgi to endosome transport
Parent terms: is a post-Golgi vesicle-mediated transport; is a cytosolic transport
